# OLR1

Organism: Homo sapiens
Source: miEAA, NPInter mature

microRNAs (4):
- hsa-miR-635
- hsa-miR-600
- hsa-miR-632
- hsa-miR-4286
